PMC3609013 F2
Homo sapiens, Enrichr library PFOCR Pathways 2023

Study: PMC3609013
Set type: genes read from a pathway figure of a published paper
Resource: https://pfocr.wikipathways.org/

Genes (10):
- XRCC3 (X-ray repair cross complementing 3)
- RAD50 (RAD50 double strand break repair protein)
- RAD51 (RAD51 recombinase)
- LIG4 (DNA ligase 4)
- XRCC4 (X-ray repair cross complementing 4)
- MRE11 (MRE11 double strand break repair nuclease)
- XRCC2 (X-ray repair cross complementing 2)
- ATM (ATM serine/threonine kinase)
- RAD52 (RAD52 DNA repair protein)
- BRCA1 (BRCA1 DNA repair associated)
